increased cytoplasmic translation
Schizosaccharomyces pombe, PomBase single-locus phenotype annotations

A cellular process phenotype observed in the vegetative growth phase of the life cycle in which the occurrence of cytoplasmic translation is increased.

Identifier: FYPO:0006520
Synonyms: increased cytoplasmic translation during vegetative growth
Parent terms: is a abnormal cytoplasmic translation

Genes whose perturbation gives this phenotype (3):
- maf1 (RNA polymerase III-inhibiting protein Maf1): maf1delta (deletion, Substance quantification) PMID:31833215
- cig2 (G1/S-specific B-type cyclin Cig2): nmt1-cig2-III (unknown, Overexpression, Western blot assay) PMID:10725227
- fil1 (zf-GATA type transcription factor): fil1-uORFs_mutated (nucleotide_mutation, Not assayed or wild type, Other) PMID:29432178
